Organism: Mus musculus
Source: MSigDB 2026.2.Mm, GO biological process

Members (130):
A1cf Ago1 Ago2 Angel1 Apobec1 Atm Btg2 Caprin1 Casc3 Cnot1 Cnot2 Cnot3 Cnot4 Cnot6 Cnot6l Cnot7 Cnot8 Cnot9 Cpeb3 Csde1 Ctif Dcp1a Dcp1b Dcp2 Dcps
Ddx5 Dhx34 Dhx36 Dhx9 Dis3 Dis3l2 Dxo Edc3 Edc4 Eif3e Eif4a3 Eif4a3l1 Eif4a3l2 Eif4enif1 Epha4 Exosc1 Exosc10 Exosc2 Exosc3 Exosc4 Exosc5 Exosc6 Exosc7 Exosc8 Exosc9
Fmr1 Gtpbp2 Hbs1l Helz Hnrnpab Hnrnpd Hnrnpm Hnrnpu Igf2bp1 Lsm1 Lsm4 Lsm7 Magoh Magohb Mlh1 Mrto4 Mtpap Myef2 N4bp2 Nbas Nbdy Ncbp1 Ncbp2 Noct Pabpc1
Pabpn1l Paip1 Pan2 Pan3 Parn Patl1 Patl2 Pde12 Pde6c Pelo Pnldc1 Pnrc1 Pnrc2 Pym1 Rbm8a Rc3h1 Rc3h2 Rnps1 Samd4 Samd4b Secisbp2 Skic2 Skic3 Skic8 Smg1
Smg5 Smg6 Smg7 Smg8 Smg9 Ssb Swt1 Syncrip Tent2 Tent4a Tent4b Tesk1 Thrap3 Tnrc6a Tnrc6b Tnrc6c Tob1 Upf1 Upf2 Upf3a Upf3b Xrn1 Xrn2 Ybx1 Zc3h12a
Zcchc7 Zfp36 Zfp36l1 Zfp36l2 Zfp36l3

Set: GOBP_NUCLEAR_TRANSCRIBED_MRNA_CATABOLIC_PROCESS
nuclear-transcribed mRNA catabolic process
Exact source: GO:0000956
